Organism: Homo sapiens
Source: ChEA3 tissue library, circulatory
Content: genes co-expressed with the factor in samples of this tissue

Co-expressed genes (300):
GALK2, PARG, SRP72P2, ZMYM1, SNX14, TBC1D31, ZNF845, POFUT3, TRAPPC8, KDM5A, CYP20A1, TTC21B, ZNF616, UBR2, HBS1L, MIB1, ZNF625, GNAI3, CTD-2339M3.1, SPICE1, FBXO38, KLHL11, TOGARAM1, ZRANB3, ZZZ3,
PIBF1, MED23, CCNT1, ZNF460, ZNF805, AASDH, ZNF451, ZNF737, SLC22A25, SBNO1, BIRC6, PEX1, CEP97, HECTD1, RP11-673D15.8, B3GALNT2, ZNF765, INVS, ZNF420, WRN, WDR89, DOP1A, ERCC6L2, PPP6R3, UBA6,
RBM15, CDK13, SETX, RP11-176H8.1, TBC1D32, DYDC2, ZNF221, CAND1, ZNF808, TBCK, ANKRD36B, RAB3GAP2, ANKRD36C, DMXL1, ZNF644, HCFC2, CEP85L, MARCHF7, ATR, AGGF1, TNPO1P1, ULK4, USP9X, POGLUT1, FANCM,
THUMPD1, RP11-5N19.3, ZNF573, PARGP1, PMS1, ZNF514, VCPIP1, TAS2R50, ZNF709, UBE2CP1, ZNF407, RP11-635N19.2, BMS1P2, NUP54, RP11-631M21.7, ZNF761, CASP8AP2, KLHL8, ZBED6, TASOR, LIN7C, FBXO22, ZNF557, EIF4A2, CEP192,
CACUL1, ZNF252P, ZDBF2, TAS2R31, TRIP11, RAP2A, RP11-113D6.10, RANBP2, ZBTB11, ZNF776, SMG1P5, GAPDHP39, ZNF564, ZFX, PDXDC2P, BTBD8, LTN1, PPP1R12A, BNIP2, RP11-767L7.2, CTB-20D2.1, ZNF429, CBX3P3, ZCCHC4, RP11-1070B7.3,
KRT18P31, RLIM, DCAF13P3, HSPA4L, MCPH1, CCNJP2, ZNF24, PTPN4, RP11-445J14.1, VPS50, SLC60A2, RP11-160A9.3, AP004289.1, CTC-527H23.1, TRIM23, TGS1, SKIC3, ZFP1, TADA1, NPAT, PAFAH1B2, TAS2R12P, SMG1P6, SOCS6, RIF1,
TMX2P1, ZNF75A, DPRXP1, ZNF813, TAS2R19, RP11-956A19.1, RP11-214J9.1, SAMD11P1, PTCD3, HEATR5B, PRKD3, PALS2, PABPC1P11, NIP7P3, AFG2A, SUMO2P14, WDR48, STMN4, RPS2P44, ZNF619, TRNT1, MSANTD4, ZNF225, RPS3P2, VPS13C,
ZFP30, PHB1P12, APELA, ZNF260, AP004290.1, MORC3, OR7A5, SWT1, ANKRD36, RANBP6, THADA, PPWD1, FTH1P24, ARFGEF1, FAM149B1, RP11-486G15.1, FRYL, ARHGAP12, USP24, ZNF160, USP33, GLRA3, BLTP1, RP11-402L5.2, EDRF1,
REST, HMGN1P12, DENND4C, USP37, PRELID1P3, RP11-17E4.1, DUTP7, MAPK6P3, NBEAL1, SLC18A1, ACOX1, ELP2, WASHC4, ZNF559, NEK4, TAS2R46, ZNF28, TASP1, STAG1, CPLANE1, SRGAP2C, ZNF638, ZNF525, NBAS, RALGAPA1P1,
BBX, IFT88, NUTF2P5, ASCC3, CTD-2540L5.9, ZNF615, GIGYF2, RP11-797J4.1, ZNF124, OTUD4P1, CEP295, SLF2, TSNAX-DISC1, RP11-444E17.6, RP11-235P11.1, MACF1, ATP1B1P1, FBXL5, RP11-674I16.1, SCG3, SLC38A6, DST, FER, CCDC18, NDUFA9P1,
ZNF45, AZIN1, PRR13P1, AC003989.3, GAPVD1, SETMAR, ZSCAN12, WDR7, ZNF639, DPYSL2, RP11-180P8.5, RNF169, NDUFB4P1, ZNF510, BDP1, AF131215.1, GIN1, POLHP1, CDKAL1, SPG11, HDAC8, RPL23AP36, ATG5, HLTF, TULP4,
ZNF624, APLF, TBC1D23, MTERF1, RPL12P20, TRAPPC11, SLC25A39P1, SMARCE1P1, RP11-39E3.5, AQR, SRBD1, PRR14L, ZRANB1, MRPS6P2, ATF2, RANBP17, INSL4, RP11-169K17.2, ZNF586, TSTD2, APOBEC4, RCVRN, ZYG11B, CLASP2, LRRC49

Transcription factor: ZNF484 (zinc finger protein 484)
